# Oral Cavity Carcinoma

Organism: Homo sapiens
Source: Enrichr library DisGeNET
Set type: genes associated with a disease
Resource: https://www.disgenet.org

Genes (99):
- ABCB1 (ATP binding cassette subfamily B member 1)
- ADH1B (alcohol dehydrogenase 1B (class I), beta polypeptide)
- ALDH2 (aldehyde dehydrogenase 2 family member)
- ANXA1 (annexin A1)
- ANXA5 (annexin A5)
- APP (amyloid beta precursor protein)
- ARHGAP24 (Rho GTPase activating protein 24)
- AURKA (aurora kinase A)
- BAX (BCL2 associated X, apoptosis regulator)
- BCL2 (BCL2 apoptosis regulator)
- BMP5 (bone morphogenetic protein 5)
- BRAF (B-Raf proto-oncogene, serine/threonine kinase)
- CASP3 (caspase 3)
- CCND1 (cyclin D1)
- CDKN1C (cyclin dependent kinase inhibitor 1C)
- CDKN2A (cyclin dependent kinase inhibitor 2A)
- CDKN2B-AS1 (CDKN2B and CDKN2A antisense cis and trans regulatory RNA 1)
- CIB2 (calcium and integrin binding family member 2)
- CIP2A (cellular inhibitor of PP2A)
- CLDN1 (claudin 1)
- CLPTM1L (CLPTM1 like)
- CTSB (cathepsin B)
- CTTN (cortactin)
- CYP1A1 (cytochrome P450 family 1 subfamily A member 1)
- DACH1 (dachshund family transcription factor 1)
- DCTN3 (dynactin subunit 3)
- DKK1 (dickkopf Wnt signaling pathway inhibitor 1)
- EDNRB (endothelin receptor type B)
- EGF (epidermal growth factor)
- EGFR (epidermal growth factor receptor)
- ERBB2 (erb-b2 receptor tyrosine kinase 2)
- ERCC2 (ERCC excision repair 2, TFIIH core complex helicase subunit)
- FAM227B (family with sequence similarity 227 member B)
- FHIT (fragile histidine triad diadenosine triphosphatase)
- FN1 (fibronectin 1)
- GOPC (golgi associated PDZ and coiled-coil motif containing)
- GPN1 (GPN-loop GTPase 1)
- GSTM1 (glutathione S-transferase mu 1)
- GSTT1 (glutathione S-transferase theta 1)
- HSF1 (heat shock transcription factor 1)
- IGF2 (insulin like growth factor 2)
- IL4 (interleukin 4)
- IL6 (interleukin 6)
- KDM5B (lysine demethylase 5B)
- KRT13 (keratin 13)
- LAMC3 (laminin subunit gamma 3)
- LIF (LIF interleukin 6 family cytokine)
- LIN28A (lin-28 RNA binding posttranscriptional regulator A)
- LIN28B (lin-28 RNA binding posttranscriptional regulator B)
- LPAR3 (lysophosphatidic acid receptor 3)
- MAGEC1 (MAGE family member C1)
- MALT1 (MALT1 paracaspase)
- MDM2 (MDM2 proto-oncogene)
- MIR146A (microRNA 146a)
- MIR203A (microRNA 203a)
- MIR205 (microRNA 205)
- MIR21 (microRNA 21)
- MIR211 (microRNA 211)
- MIR27A (microRNA 27a)
- MIR301A (microRNA 301a)
- MIR31 (microRNA 31)
- MMP2 (matrix metallopeptidase 2)
- MMP7 (matrix metallopeptidase 7)
- MMP9 (matrix metallopeptidase 9)
- MT-CO2 (mitochondrially encoded cytochrome c oxidase II)
- NANS (N-acetylneuraminate synthase)
- NEDD8 (NEDD8 ubiquitin like modifier)
- NNMT (nicotinamide N-methyltransferase)
- NR2F2-AS1 (NR2F2 antisense RNA 1)
- NRBP1 (nuclear receptor binding protein 1)
- PAK1 (p21 (RAC1) activated kinase 1)
- PDCD4 (programmed cell death 4)
- PIK3CA (phosphatidylinositol-4,5-bisphosphate 3-kinase catalytic subunit alpha)
- PIK3CB (phosphatidylinositol-4,5-bisphosphate 3-kinase catalytic subunit beta)
- PIK3CD (phosphatidylinositol-4,5-bisphosphate 3-kinase catalytic subunit delta)
- PIK3CG (phosphatidylinositol-4,5-bisphosphate 3-kinase catalytic subunit gamma)
- PLK1 (polo like kinase 1)
- PPIG (peptidylprolyl isomerase G)
- PTGS2 (prostaglandin-endoperoxide synthase 2)
- PTPRJ (protein tyrosine phosphatase receptor type J)
- RAD21 (RAD21 cohesin complex component)
- S100A14 (S100 calcium binding protein A14)
- SFRP2 (secreted frizzled related protein 2)
- SLC6A4 (solute carrier family 6 member 4)
- SMAD3 (SMAD family member 3)
- SOD2 (superoxide dismutase 2)
- SQSTM1 (sequestosome 1)
- STOML2 (stomatin like 2)
- TGFB1 (transforming growth factor beta 1)
- TGFBR2 (transforming growth factor beta receptor 2)
- TNF (tumor necrosis factor)
- TNFRSF1A (TNF receptor superfamily member 1A)
- TNFRSF1B (TNF receptor superfamily member 1B)
- TNFRSF6B (TNF receptor superfamily member 6b)
- TP53 (tumor protein p53)
- TP73 (tumor protein p73)
- TSPAN31 (tetraspanin 31)
- VEGFA (vascular endothelial growth factor A)
- WIF1 (Wnt inhibitory factor 1)
